regulation of norepinephrine uptake
Mus musculus, Gene Ontology annotations

Any process that modulates the frequency, rate or extent of the directed movement of the neurotransmitter norepinephrine into a cell.

Identifier: GO:0051621
Synonyms: regulation of levarterenol uptake; regulation of noradrenaline uptake; regulation of norepinephrine import
Parent terms: is a regulation of transport
Regulates: regulates norepinephrine uptake
Child terms with annotated genes: negative regulation of norepinephrine uptake (1)
Aspect: biological process
Evidence codes: IEA electronic annotation; ISO sequence orthology

Genes annotated directly (2):
- Actb (actin, beta): involved in, ISO; IEA
- Snca (synuclein, alpha): involved in, ISO
